Organism: Xenopus tropicalis
Source: Gene Ontology annotations
Aspect: molecular function
Evidence codes: IBA biological aspect of ancestor; IEA electronic annotation

Genes annotated directly (1):
- clybl: enables, IEA; IBA

GO term: (S)-citramalyl-CoA lyase activity
Catalysis of the reaction: (3S)-citramalyl-CoA = acetyl-CoA + pyruvate.
Identifier: GO:0047777
Parent terms: is a oxo-acid-lyase activity
